Organism: Mus musculus
Source: SMPDB, Enrichment Map gene sets
Note: members projected from human orthologs

Genes (4):
- Oxct1 (3-oxoacid CoA transferase 1)
- Hmgcl (3-hydroxy-3-methylglutaryl-Coenzyme A lyase)
- Acat1 (acetyl-Coenzyme A acetyltransferase 1)
- Bdh1 (3-hydroxybutyrate dehydrogenase, type 1)

Pathway: Succinyl CoA: 3-Ketoacid CoA Transferase Deficiency
Identifier: SMP0000569
